RCE1 (Homo sapiens): relations recorded in MSigDB transcription factor motif sets

RCE1 has its expression controlled by ATF2; ATF3; CREB1; E4F1; JUN; PPARA; SP1; TP53.